# actin filament organization

Organism: Homo sapiens
Source: Harmonizome dataset GO Biological Process Annotations 2025
Set type: biological process
Association: gene-biological process associations from curated gene annotations
Measurement: association by literature curation

A process that is carried out at the cellular level which results in the assembly, arrangement of constituent parts, or disassembly of cytoskeletal structures comprising actin filaments. Includes processes that control the spatial distribution of actin filaments, such as organizing filaments into meshworks, bundles, or other structures, as by cross-linking. (Gene Ontology, GO_0007015)

Genes (159):
WIPF1, INPPL1, VASP, RFLNA, BAIAP2, TMOD1, RHOJ, FAT1, ARAP1, XIRP1, WASL, CDC42, FLNA, NEB, RFLNB, ARHGAP6, VIL1, DNM2, ENAH, ABI1, SAMD14, BIN3, MYO1G, ELMO1, BCAR1,
TPM1, HIP1R, TOX4, TTR, CNN1, TAGLN2, CORO1A, MNMIP1, CD2AP, PROX1, MYO7B, RND1, MYO1E, ABI2, TCAP, TMOD3, CNN2, LMOD1, SPTA1, GHSR, NEBL, SPIRE1, CARMIL2, MYO1H, GAS2L3,
CGNL1, RHOBTB1, TMOD4, MYO6, ARHGAP25, MYO19, KASH5, AIF1, MYO15A, TRPV4, CDC42EP2, LMOD3, DSTN, PLA2G1B, RHOB, GHRL, LMOD2, PLS3, BAIAP2L1, COBL, ACTA1, RHOQ, ZBED3, RHOC, MYO1B,
DBN1, GAS2, AVIL, WHAMM, MYO1F, KHDC3L, POF1B, PPP1R9B, VILL, CARMIL1, MYO1A, BAIAP2L2, ACTN1, TMOD2, AQP2, DLG1, CORO6, MYO5A, RHOG, CAP1, TAGLN3, RHOU, MYO7A, TPM4, MARCKS,
GAS2L1, XIRP2, SCIN, RND2, EPS8, MYO5C, MAD2L2, RHOV, MARCKSL1, MYO1D, SH3BP1, MYO5B, TMPRSS4, RHOH, SHROOM4, GSN, WAS, ARHGAP12, CORO1B, ELMO3, DSG3, EMP2, TPM2, HCLS1, NCAPG,
SH3KBP1, NOL6, GAS2L2, ELMO2, SHROOM2, SVIL, OOEP, NLRP5, TLE6, RAC2, PPP1R9A, SHROOM3, TRPV3, ACTC1, SPIRE2, CLRN1, ARPC4-TTLL3, DPYSL3, CORO1C, RHOF, RND3, ERMN, CNN3, HIP1, RHOBTB2,
ARHGEF2, EVL, NCOA3, LOC112694756, FLII, PLS1, FYCO1, RNASE1, TPM3

Link: http://amigo.geneontology.org/amigo/term/GO:0007015
